response to nerve growth factor (GO:1990089)
Rattus norvegicus, miEAA, GO Annotations indirect mature

microRNAs (6):
rno-miR-376b-5p, rno-miR-206-3p, rno-miR-124-3p, rno-let-7d-5p, rno-miR-10b-5p, rno-miR-134-5p
